Disease: Color Vision Defects
Species: Homo sapiens
Database: Comparative Toxicogenomics Database
Identifier: MESH:D003117

Marker or mechanism genes (5):
- ATF6 (activating transcription factor 6): PMID 26029869
- CNGA3 (cyclic nucleotide gated channel subunit alpha 3): PMID 30418171
- CNGB3 (cyclic nucleotide gated channel subunit beta 3): PMID 30418171
- GNAT2 (G protein subunit alpha transducin 2): PMID 12077706
- PDE6H (phosphodiesterase 6H): PMID 25739440
